Organism: Homo sapiens
Source: Gene Ontology annotations
Aspect: biological process
Evidence codes: IDA direct assay

Genes annotated directly (1):
- PAOX (polyamine oxidase): involved in, IDA PMID:16354669

GO term: positive regulation of spermidine biosynthetic process
Any process that activates or increases the frequency, rate or extent of spermidine biosynthetic process.
Identifier: GO:1901307
Synonyms: activation of spermidine anabolism; activation of spermidine biosynthesis; activation of spermidine formation; activation of spermidine synthesis; positive regulation of spermidine anabolism; positive regulation of spermidine biosynthesis
Parent terms: is a positive regulation of biosynthetic process; is a positive regulation of amine metabolic process; is a regulation of spermidine biosynthetic process
Regulates: positively regulates spermidine biosynthetic process
